Organism: Mus musculus
Source: RegNetwork

Targets (31):
Arnt, Arnt2, Bmal1, Crebbp, Cul2, Egln1, Egln2, Egln3, Elob, Eloc, Ep300, Flt1, Ikbkg, Kdr, Pdgfa, Pdgfb, Pgf, Rbx1, Rbx1-ps, Retnla, Slc2a1, Tek, Tgfa, Tgfb1, Tgfb2,
Tgfb3, Vegfa, Vegfb, Vegfc, Vegfd, Vhl

Regulator: Epas1 (endothelial PAS domain protein 1)
